Relations of Homo sapiens ARL6IP6 in curated interaction databases, through Pathway Commons

ARL6IP6 interacts with ACTR2 (BioGRID) [PMID 35271311]; ADGRE5 (BioGRID) [PMID 33961781]; AOC3 (IntAct/BioGRID) [PMID 28514442, 33961781]; APP (BioGRID) [PMID 21832049]; APPL1 (BioGRID) [PMID 35271311]; AQP6 (IntAct/BioGRID) [PMID 32296183]; ARL6 (BioGRID) [PMID 10508919]; ARPC1A (BioGRID) [PMID 35271311]; ARPC1B (BioGRID) [PMID 35271311]; ARPC2 (BioGRID) [PMID 35271311]; BAIAP2 (BioGRID) [PMID 35271311]; BID (IntAct/BioGRID) [PMID 28514442, 33961781]; BLVRB (IntAct/BioGRID) [PMID 26186194, 28514442]; CALM1 (BioGRID) [PMID 35271311]; CALM2 (BioGRID) [PMID 35271311]; CALM3 (BioGRID) [PMID 35271311]; CBFB (IntAct/BioGRID) [PMID 26186194, 28514442]; CHMP4A (IntAct/BioGRID) [PMID 28514442, 33961781]; CLASP1 (BioGRID) [PMID 35271311]; CLRN2 (IntAct/BioGRID) [PMID 32296183]; CMTM2 (IntAct/BioGRID) [PMID 32296183]; CRTC2 (BioGRID) [PMID 35271311]; DRD2 (IntAct/BioGRID) [PMID 28298427]; DUSP3 (IntAct/BioGRID) [PMID 26186194, 28514442]; E2F4 (BioGRID) [PMID 35253629].
ARL6IP6 interacts with EBP (IntAct/BioGRID) [PMID 32296183]; ESYT2 (BioGRID) [PMID 33961781]; F2RL1 (BioGRID) [PMID 33961781]; FASN (BioGRID) [PMID 35271311]; GJA8 (IntAct/BioGRID) [PMID 32296183]; GNB2 (BioGRID) [PMID 33961781]; GPR61 (IntAct/BioGRID) [PMID 32296183]; GSTM1 (IntAct/BioGRID) [PMID 26186194, 28514442]; H4C1 (BioGRID) [PMID 30804502]; H4C11 (BioGRID) [PMID 30804502]; H4C12 (BioGRID) [PMID 30804502]; H4C13 (BioGRID) [PMID 30804502]; H4C14 (BioGRID) [PMID 30804502]; H4C15 (BioGRID) [PMID 30804502]; H4C16 (BioGRID) [PMID 30804502]; H4C2 (BioGRID) [PMID 30804502]; H4C3 (BioGRID) [PMID 30804502]; H4C4 (BioGRID) [PMID 30804502]; H4C5 (BioGRID) [PMID 30804502]; H4C6 (BioGRID) [PMID 30804502]; H4C8 (BioGRID) [PMID 30804502]; H4C9 (BioGRID) [PMID 30804502]; KLC2 (BioGRID) [PMID 35271311]; LAMTOR4 (BioGRID) [PMID 33961781]; LMBR1L (BioGRID) [PMID 31073040].
ARL6IP6 interacts with LPAR1 (BioGRID) [PMID 33961781]; LRRC8E (BioGRID) [PMID 33961781]; MET (BioGRID) [PMID 33961781]; MGST3 (IntAct/BioGRID) [PMID 32296183]; MSMO1 (BioGRID) [PMID 33961781]; MTHFS (HPRD) [PMID 10508919]; NAA50 (IntAct/BioGRID) [PMID 26186194, 28514442, 33961781]; NME2P1 (IntAct/BioGRID) [PMID 26186194, 28514442, 33961781]; PMVK (IntAct/BioGRID) [PMID 26186194, 28514442, 33961781]; PNPO (IntAct/BioGRID) [PMID 26186194, 28514442, 33961781]; POTEI (BioGRID) [PMID 33961781]; PYGB (BioGRID) [PMID 26186194]; RAB5C (BioGRID) [PMID 35271311]; RNF185 (BioGRID) [PMID 33961781]; RNF4 (BioGRID) [PMID 29180619]; RNF5 (BioGRID) [PMID 33961781]; RUSF1 (IntAct/BioGRID) [PMID 32296183]; SCRN1 (BioGRID) [PMID 33961781]; SLC10A1 (IntAct/BioGRID) [PMID 32296183]; SLC43A3 (BioGRID) [PMID 33961781]; SNX3 (IntAct/BioGRID) [PMID 26186194, 28514442]; SPINT2 (IntAct/BioGRID) [PMID 28514442]; SUN2 (BioGRID) [PMID 35271311]; TBXA2R (IntAct/BioGRID) [PMID 32296183]; TGOLN2 (BioGRID) [PMID 35696571].
ARL6IP6 interacts with TIMMDC1 (IntAct/BioGRID) [PMID 32296183]; TMEM205 (IntAct/BioGRID) [PMID 32296183]; TMEM80 (IntAct/BioGRID) [PMID 32296183]; TMEM86B (IntAct/BioGRID) [PMID 32296183]; TRAPPC11 (BioGRID) [PMID 35271311]; TRAPPC4 (BioGRID) [PMID 35271311]; UBE2D2 (BioGRID) [PMID 26186194]; UBE2T (BioGRID) [PMID 33961781]; YKT6 (IntAct/BioGRID) [PMID 26186194, 28514442, 33961781]; YWHAB (BioGRID) [PMID 35271311]; YWHAE (BioGRID) [PMID 35271311]; YWHAG (BioGRID) [PMID 35271311]; YWHAH (BioGRID) [PMID 35271311]; YWHAQ (BioGRID) [PMID 35271311]; YWHAZ (BioGRID) [PMID 35271311].